Organism: Drosophila melanogaster
Source: Alliance of Genome Resources curated wild-type expression

Genes expressed here (16):
- Gr22e (Gustatory receptor 22e): (adult stage, in situ reporter) PMID:12362054
- Gr22f (Gustatory receptor 22f): (adult stage, in situ reporter) PMID:12362054
- Gr28b (Gustatory receptor 28b): (adult stage, in situ reporter) PMID:30622216; (adult stage, in situ reporter) PMID:12362054
- Gr32a (Gustatory receptor 32a): (adult stage, in situ reporter) PMID:12362054
- Gr33a (Gustatory receptor 33a): (adult stage, in situ reporter) PMID:26568264
- Gr39a (Gustatory receptor 39a): (adult stage, in situ reporter); (adult stage, in situ reporter) PMID:21262465
- Gr59c (Gustatory receptor 59c): (adult stage, in situ reporter); (adult stage, in situ reporter) PMID:21262465
- Gr5a (Gustatory receptor 5a): (adult stage, in situ reporter)
- Gr64b (Gustatory receptor 64b): (adult stage, in situ reporter) PMID:25702577
- Gr64c (Gustatory receptor 64c): (adult stage, in situ reporter) PMID:25702577
- Gr64e (Gustatory receptor 64e): (adult stage, in situ reporter) PMID:25702577; (adult stage, in situ reporter)
- Gr64f (Gustatory receptor 64f): (adult stage, in situ reporter)
- Gr66a (Gustatory receptor 66a): (adult stage, in situ reporter) PMID:12362054; (adult stage, in situ reporter) PMID:21262465; 1 more
- Gr89a (Gustatory receptor 89a): (adult stage, in situ reporter) PMID:21262465; (adult stage, in situ reporter)
- Ir56a (Ionotropic receptor 56a): (adult stage, in situ reporter) PMID:25123314
- Ir56d (Ionotropic receptor 56d): (adult stage, in situ reporter) PMID:25123314

Further genes annotated to more specific terms (24):
Desi, fuss, Gr22b, Gr22d, Gr28a, Gr2a, Gr36a, Gr36b, Gr36c, Gr39b, Gr47a, Gr58b, Gr59a, Gr59b, Gr59d, Gr61a, Gr8a, Gr92a, Gr93a, Gr93b, Gr98d, Ir56b, Ir94e, TrpA1

Structure: bitter-sensitive labellar taste bristle
Labellar taste bristle that is innervated by a neuron that expresses bitter receptors and responds to bitter stimuli (Weiss et al., 2011). This includes all I-type sensilla and most S-type sensilla (Weiss et al., 2011; Jaeger et al., 2018).
Identifier: FBbt:00048160
Parent terms: is a labellar taste bristle
Child terms with annotated genes: intermediate labellar taste bristle (25); short labellar taste bristle S-a (32); short labellar taste bristle S-b (22)
